microRNA set: vascular endothelial growth factor receptor 3 binding (GO:0043185)
Species: Homo sapiens
Database: miEAA, GO Annotations indirect mature

microRNAs (30):
hsa-miR-122-5p, hsa-miR-661, hsa-miR-6849-3p, hsa-miR-6720-5p, hsa-miR-548m, hsa-miR-6512-3p, hsa-miR-3200-5p, hsa-miR-7703, hsa-miR-612, hsa-miR-335-5p, hsa-miR-26b-5p, hsa-miR-6501-3p, hsa-miR-939-3p, hsa-miR-766-3p, hsa-miR-196a-3p, hsa-miR-4668-5p, hsa-miR-3187-5p, hsa-miR-1285-3p, hsa-miR-508-5p, hsa-miR-128-3p, hsa-miR-101-3p, hsa-miR-4252, hsa-miR-5189-5p, hsa-miR-577, hsa-miR-3185,
hsa-miR-4678, hsa-miR-4793-3p, hsa-miR-6860, hsa-miR-218-5p, hsa-miR-27b-3p
